# shamixanthone biosynthetic process

Organism: Aspergillus nidulans FGSC A4
Source: Gene Ontology annotations
Aspect: biological process
Evidence codes: IMP mutant phenotype

The chemical reactions and pathways resulting in the formation of shamixanthone.

Genes annotated directly (4):
- xptA: acts upstream of or within, IMP PMID:21351751
- xptC: acts upstream of or within, IMP PMID:21351751
- mdpG: acts upstream of or within, IMP PMID:21351751
- napA: acts upstream of or within, IMP PMID:23154967

Identifier: GO:1900793
Synonyms: shamixanthone anabolism; shamixanthone biosynthesis; shamixanthone formation; shamixanthone synthesis
Parent terms: is a ketone biosynthetic process; is a secondary metabolite biosynthetic process; is a phenol-containing compound biosynthetic process
